# stereocilium membrane

Organism: Danio rerio
Source: Gene Ontology annotations
Aspect: cellular component
Evidence codes: IEA electronic annotation

The portion of the plasma membrane surrounding a stereocilium.

Genes annotated directly: located in, IEA (5):
adgrv1 myo1ca myo1cb myo1ha ripor2

Identifier: GO:0060171
Parent terms: is a neuron projection membrane; part of stereocilium
